Elevated expression in Brain excitatory neurons (cell type) (part 3 of 3)
Homo sapiens, Human Protein Atlas

Genes, continued:
- SYNPR: (cell type enhanced, 433.6 nCPM)
- BRINP1: (cell type enhanced, 326.3 nCPM)
- MSH4: (cell type enhanced, 23.7 nCPM)
- SDCCAG8: (cell type enhanced, 190.5 nCPM)
- TMX2: (group enriched, 45.9 nCPM)
- PANK4: (cell type enhanced, 7.9 nCPM)
- TBCEL: (cell type enhanced, 46.0 nCPM)
- GRM5: (cell type enhanced, 870.3 nCPM)
- TBC1D26: (cell type enhanced, 6.6 nCPM)
- PABPC1L2B: (cell type enhanced, 5.2 nCPM)
- FEZF2: (cell type enhanced, 8.7 nCPM)
- PYCR3: (cell type enhanced, 5.2 nCPM)
- CABP1: (group enriched, 156.1 nCPM)
- DGKI: (cell type enhanced, 615.7 nCPM)
- CNTNAP1: (cell type enhanced, 48.7 nCPM)
- TIAM1: (cell type enhanced, 848.5 nCPM)
- LRP3: (cell type enhanced, 29.1 nCPM)
- DNAJC28: (cell type enhanced, 4.4 nCPM)
- OPRD1: (cell type enhanced, 16.7 nCPM)
- GALNT9: (cell type enhanced, 60.2 nCPM)
- MAGEE1: (cell type enhanced, 16.1 nCPM)
- TRHDE: (cell type enhanced, 248.8 nCPM)
- GABRB2: (group enriched, 714.2 nCPM)
- GOSR2: (cell type enhanced, 36.1 nCPM)
- SGIP1: (cell type enhanced, 394.3 nCPM)
- WDFY1: (cell type enhanced, 43.6 nCPM)
- MGAT4B: (cell type enhanced, 19.6 nCPM)
- ZNF483 (zinc finger protein 483): (cell type enhanced, 192.6 nCPM)
- ERCC5: (group enriched, 42.7 nCPM)
- PLPPR4: (cell type enhanced, 175.8 nCPM)
- KCNK10: (cell type enhanced, 58.1 nCPM)
- OR6A2: (cell type enhanced, 3.6 nCPM)
- PMF1: (cell type enhanced, 14.3 nCPM)
- ZFTRAF1: (cell type enhanced, 65.8 nCPM)
- NAALAD2: (cell type enhanced, 61.3 nCPM)
- ADRA1A: (cell type enhanced, 102.4 nCPM)
- FNIP1: (group enriched, 173.5 nCPM)
- AMIGO1: (cell type enhanced, 9.8 nCPM)
- EPDR1: (cell type enhanced, 68.9 nCPM)
- ZNF546: (cell type enhanced, 18.7 nCPM)
- CHD1L: (cell type enhanced, 50.7 nCPM)
- ATOH7: (cell type enhanced, 3.1 nCPM)
- PCDH20: (cell type enhanced, 14.2 nCPM)
- JAKMIP2: (cell type enhanced, 350.7 nCPM)
- PCDHGA10: (group enriched, 19.2 nCPM)
- RNF112: (cell type enhanced, 32.5 nCPM)
- PPAN: (group enriched, 8.4 nCPM)
- PACSIN1: (group enriched, 76.5 nCPM)
- BBS1 (Bardet-Biedl syndrome 1): (group enriched, 35.2 nCPM)
- FAIM2: (cell type enhanced, 104.1 nCPM)
- ZDHHC22: (cell type enhanced, 13.2 nCPM)
- FAM153A: (cell type enhanced, 91.1 nCPM)
- KBTBD4: (cell type enhanced, 8.3 nCPM)
- RUNDC3A: (cell type enhanced, 62.5 nCPM)
- CSMD2: (cell type enhanced, 232.0 nCPM)
- LRRN1: (cell type enhanced, 77.3 nCPM)
- SCN3A: (cell type enhanced, 255.4 nCPM)
- MPPED1: (cell type enhanced, 40.4 nCPM)
- MOAP1: (cell type enhanced, 40.0 nCPM)
- CACNA1B: (cell type enhanced, 493.2 nCPM)
- ZNF443: (cell type enhanced, 2.5 nCPM)
- GRM1: (cell type enhanced, 529.4 nCPM)
- SCN1A: (cell type enhanced, 336.0 nCPM)
- PIP4K2B: (cell type enhanced, 42.6 nCPM)
- NAGPA: (cell type enhanced, 38.9 nCPM)
- ENSG00000285920: (group enriched, 2.8 nCPM)
- XKR4: (cell type enhanced, 412.7 nCPM)
- GABRG3: (cell type enhanced, 294.6 nCPM)
- KCNA2: (cell type enhanced, 30.1 nCPM)
- AGPAT1: (cell type enhanced, 17.8 nCPM)
- FGF14: (cell type enhanced, 2868.2 nCPM)
- SOX7: (cell type enhanced, 2.8 nCPM)
- LY6E (lymphocyte antigen 6 family member E): (cell type enhanced, 45.8 nCPM)
- ITIH4: (cell type enhanced, 14.5 nCPM)
- C7orf25: (group enriched, 6.6 nCPM)
- ASTN1: (cell type enhanced, 280.5 nCPM)
- ZBTB4: (cell type enhanced, 49.5 nCPM)
- AGAP2: (cell type enhanced, 41.0 nCPM)
- EML6: (cell type enhanced, 283.8 nCPM)
- ZNF521: (cell type enhanced, 290.8 nCPM)
- UPP2: (cell type enhanced, 185.1 nCPM)
- ROGDI: (cell type enhanced, 44.3 nCPM)
- IGFL4: (cell type enhanced, 26.0 nCPM)
- DMRTC1B: (cell type enhanced, 2.2 nCPM)
- CCPG1: (cell type enhanced, 258.9 nCPM)
- NOVA2: (cell type enhanced, 39.1 nCPM)
- CELF3: (cell type enhanced, 31.4 nCPM)
- FOXO6: (cell type enhanced, 2.3 nCPM)
- DENND11: (cell type enhanced, 46.8 nCPM)
- RBFOX1: (cell type enhanced, 6364.6 nCPM)
- SNAP91: (cell type enhanced, 432.0 nCPM)
- DMRTC1: (cell type enhanced, 1.1 nCPM)
- SULT1A1: (cell type enhanced, 64.5 nCPM)
- FRMD4A (FERM domain containing 4A): (cell type enhanced, 1602.3 nCPM)
- CPT1C: (cell type enhanced, 47.3 nCPM)
- ZBTB9: (cell type enhanced, 2.7 nCPM)
- CLN3: (cell type enhanced, 10.3 nCPM)
- KCNIP2: (cell type enhanced, 32.5 nCPM)
- OVCH1: (cell type enhanced, 20.5 nCPM)
- SYT11: (cell type enhanced, 112.3 nCPM)
- FBXL16: (cell type enhanced, 37.8 nCPM)
- SPRED3 (sprouty related EVH1 domain containing 3): (cell type enhanced, 10.4 nCPM)
- SHISA7: (cell type enhanced, 24.6 nCPM)
- SENP3 (SUMO specific peptidase 3): (group enriched, 12.8 nCPM)
- HMGCLL1: (cell type enhanced, 120.5 nCPM)
- SLC22A10: (group enriched, 70.1 nCPM)
- DYRK1B: (cell type enhanced, 8.3 nCPM)
- ZC3H11A: (group enriched, 96.8 nCPM)
- MRPS5: (cell type enhanced, 83.5 nCPM)
- SGSM1: (cell type enhanced, 142.9 nCPM)
- ALDH8A1: (cell type enhanced, 21.0 nCPM)
- FLRT2: (cell type enhanced, 312.1 nCPM)
- TENM2: (cell type enhanced, 1896.6 nCPM)
- GPR135: (cell type enhanced, 59.3 nCPM)
- NRXN2: (cell type enhanced, 112.4 nCPM)
- HERC3: (cell type enhanced, 94.8 nCPM)
- OTUD7A (OTU deubiquitinase 7A): (cell type enhanced, 383.8 nCPM)
- KIF5C: (cell type enhanced, 375.2 nCPM)
- CTDNEP1: (cell type enhanced, 19.0 nCPM)
- ZBED11: (cell type enhanced, 34.1 nCPM)
- ARPP21 (cAMP regulated phosphoprotein 21): (cell type enhanced, 874.3 nCPM)
- INA: (cell type enhanced, 47.9 nCPM)
- TMEM265: (group enriched, 7.3 nCPM)
- FUT9: (cell type enhanced, 391.1 nCPM)
- LRCH2: (cell type enhanced, 43.6 nCPM)
- HTR7: (cell type enhanced, 23.4 nCPM)
- MRPS18B (mitochondrial ribosomal protein S18B): (cell type enhanced, 10.7 nCPM)
- AP3S2: (cell type enhanced, 44.5 nCPM)
- SLC6A7: (cell type enhanced, 52.2 nCPM)
- OR2AG2: (cell type enhanced, 3.0 nCPM)
- MICU3: (cell type enhanced, 231.7 nCPM)
- DLGAP3: (cell type enhanced, 55.0 nCPM)
- OLFM1: (cell type enhanced, 159.6 nCPM)
- DIABLO: (cell type enhanced, 20.6 nCPM)
- ABCB6: (group enriched, 15.5 nCPM)
- PKD1: (cell type enhanced, 154.3 nCPM)
- PTPRR: (cell type enhanced, 377.5 nCPM)
- ANKRD24: (cell type enhanced, 19.6 nCPM)
- CDK5R1: (cell type enhanced, 42.5 nCPM)
- C1orf216: (cell type enhanced, 19.2 nCPM)
- STX1A: (cell type enhanced, 47.5 nCPM)
- NMNAT2 (nicotinamide nucleotide adenylyltransferase 2): (cell type enhanced, 315.7 nCPM)
- DNASE1L2: (cell type enhanced, 2.8 nCPM)
- UCN: (cell type enhanced, 7.5 nCPM)
- KCNMB4: (cell type enhanced, 117.9 nCPM)
- HSF1: (cell type enhanced, 19.6 nCPM)
- MAP7D2: (cell type enhanced, 68.4 nCPM)
- YPEL4: (cell type enhanced, 18.8 nCPM)
- RTN4RL2: (cell type enhanced, 14.8 nCPM)
- RIMS4: (cell type enhanced, 15.5 nCPM)
- IFNAR2: (cell type enhanced, 36.1 nCPM)
- MSRA: (cell type enhanced, 929.3 nCPM)
- C3orf80 (chromosome 3 open reading frame 80): (cell type enhanced, 8.6 nCPM)
- TVP23A: (cell type enhanced, 38.5 nCPM)
- TICAM2: (cell type enhanced, 8.4 nCPM)
- LYNX1: (cell type enhanced, 25.9 nCPM)
- VXN: (cell type enhanced, 24.8 nCPM)
- ZIC2: (cell type enhanced, 47.8 nCPM)
- C4orf50: (cell type enhanced, 43.1 nCPM)
- TSBP1: (cell type enhanced, 11.2 nCPM)
- SLC6A15: (cell type enhanced, 73.6 nCPM)
- VWA7: (cell type enhanced, 1.5 nCPM)
- CORO7 (coronin 7): (cell type enhanced, 16.3 nCPM)
- CREG2: (cell type enhanced, 91.3 nCPM)
- ENSG00000276302: (cell type enhanced, 3.1 nCPM)
- LRP12: (cell type enhanced, 90.6 nCPM)
- OPRK1: (cell type enhanced, 5.3 nCPM)
- INTS3: (cell type enhanced, 40.3 nCPM)
- HIGD1C: (cell type enhanced, 3.8 nCPM)
- TNNI3K: (cell type enhanced, 56.5 nCPM)
- FGF5: (group enriched, 28.9 nCPM)
- IBTK: (cell type enhanced, 119.2 nCPM)
- PGBD1: (cell type enhanced, 34.0 nCPM)
- DOCK3: (cell type enhanced, 888.8 nCPM)
- CC2D1A: (cell type enhanced, 57.4 nCPM)
- DSEL: (cell type enhanced, 27.2 nCPM)
- TUBA8: (cell type enhanced, 28.9 nCPM)
- CPLX2: (cell type enhanced, 109.1 nCPM)
- RGS17: (cell type enhanced, 96.2 nCPM)
- NANOS3: (group enriched, 8.2 nCPM)
- OR2L5 (olfactory receptor family 2 subfamily L member 5): (cell type enhanced, 8.7 nCPM)
- DPYSL2: (cell type enhanced, 319.2 nCPM)
- FSD1: (cell type enhanced, 33.1 nCPM)
- IQANK1: (cell type enhanced, 7.2 nCPM)
- ZNF625: (group enriched, 12.6 nCPM)
- PCDHGA5: (cell type enhanced, 3.1 nCPM)
- GABRA3: (cell type enhanced, 54.7 nCPM)
- CMC2: (cell type enhanced, 95.0 nCPM)
- HCN1: (cell type enhanced, 481.9 nCPM)
- DEMA1: (cell type enhanced, 20.8 nCPM)
- B4GALNT1 (beta-1,4-N-acetyl-galactosaminyltransferase 1): (cell type enhanced, 39.4 nCPM)
- CDH15: (group enriched, 23.2 nCPM)
- RUNDC3B: (cell type enhanced, 205.9 nCPM)
- SERTAD4: (cell type enhanced, 5.4 nCPM)
- LASP1NB: (cell type enhanced, 18.4 nCPM)
- ZNF8: (group enriched, 9.4 nCPM)
- PCDH17: (cell type enhanced, 88.5 nCPM)
- ASIC1: (cell type enhanced, 11.9 nCPM)
- MTMR9: (cell type enhanced, 50.2 nCPM)
- FNTB: (cell type enhanced, 43.9 nCPM)
- ECE2 (endothelin converting enzyme 2): (cell type enhanced, 46.5 nCPM)
- DRD5: (cell type enhanced, 1.4 nCPM)
- SRD5A3: (cell type enhanced, 17.9 nCPM)
- RAPGEF5: (cell type enhanced, 426.1 nCPM)
- KCNV1: (cell type enhanced, 12.9 nCPM)
- TMEM240: (cell type enhanced, 29.4 nCPM)
- DUSP14: (cell type enhanced, 13.3 nCPM)
- TOMM6: (group enriched, 27.2 nCPM)
- C1GALT1C1: (cell type enhanced, 8.6 nCPM)
- CIT: (cell type enhanced, 122.0 nCPM)
- ST8SIA5: (cell type enhanced, 132.8 nCPM)
- GABRA2: (cell type enhanced, 186.5 nCPM)
- PCDH19: (cell type enhanced, 53.4 nCPM)
- NRCAM: (cell type enhanced, 588.9 nCPM)
- EEF2K: (cell type enhanced, 50.5 nCPM)
- KCNB2: (cell type enhanced, 338.9 nCPM)
- NCS1: (cell type enhanced, 63.4 nCPM)
- GP1BB: (cell type enhanced, 43.6 nCPM)
- NPIPA7: (cell type enhanced, 2.0 nCPM)
- KLF13: (cell type enhanced, 39.6 nCPM)
- CNTN4: (cell type enhanced, 779.0 nCPM)
- SNX15: (cell type enhanced, 10.7 nCPM)
- TAFA1: (cell type enhanced, 932.5 nCPM)
- SNCB: (group enriched, 71.7 nCPM)
- ZNF410: (cell type enhanced, 30.4 nCPM)
- CHRNB2: (cell type enhanced, 6.7 nCPM)
- SCN1B: (cell type enhanced, 80.5 nCPM)
- ST8SIA1: (cell type enhanced, 138.5 nCPM)
- CELSR3: (cell type enhanced, 12.4 nCPM)
- ZNF385D: (cell type enhanced, 1649.6 nCPM)
- OPRL1: (cell type enhanced, 6.9 nCPM)
- SURF4: (cell type enhanced, 27.4 nCPM)
- BHLHA9: (cell type enhanced, 1.0 nCPM)
- PRDM12: (cell type enhanced, 1.4 nCPM)
- BORCS5: (cell type enhanced, 59.6 nCPM)
- BABAM1: (cell type enhanced, 27.9 nCPM)
- ITCH: (cell type enhanced, 107.4 nCPM)
- SYT16: (cell type enhanced, 224.8 nCPM)
- IGSF21: (cell type enhanced, 121.5 nCPM)
- PCGF2: (cell type enhanced, 9.8 nCPM)
- SLC5A4: (cell type enhanced, 6.4 nCPM)
- DYNC1I1: (cell type enhanced, 633.1 nCPM)
- AJM1: (cell type enhanced, 15.3 nCPM)
- KCNS2 (potassium voltage-gated channel modifier subfamily S member 2): (cell type enhanced, 3.6 nCPM)
- B3GALT4 (beta-1,3-galactosyltransferase 4): (cell type enhanced, 5.2 nCPM)
- ALS2: (cell type enhanced, 167.4 nCPM)
- TAGLN3: (cell type enhanced, 90.3 nCPM)
- USP49: (cell type enhanced, 58.4 nCPM)
- ADAM22: (cell type enhanced, 479.1 nCPM)
- ZNF623: (cell type enhanced, 20.0 nCPM)
- SLITRK1: (cell type enhanced, 14.7 nCPM)
- GPR12: (cell type enhanced, 13.6 nCPM)
- SLC30A3: (cell type enhanced, 26.4 nCPM)
- NOL12 (nucleolar protein 12): (cell type enhanced, 14.9 nCPM)
- IQSEC3: (group enriched, 108.8 nCPM)
- FADS6: (cell type enhanced, 7.4 nCPM)
- OR2L13: (cell type enhanced, 2.9 nCPM)
- SLC25A51: (group enriched, 27.5 nCPM)
- PCDHA6: (cell type enhanced, 34.3 nCPM)
- NOX5: (cell type enhanced, 1.8 nCPM)
- SHISAL1: (cell type enhanced, 11.0 nCPM)
- RAB6B (RAB6B, member RAS oncogene family): (cell type enhanced, 64.3 nCPM)
- RIMS3: (cell type enhanced, 25.4 nCPM)
- TNFRSF6B: (cell type enhanced, 8.2 nCPM)
- CLSTN3: (cell type enhanced, 99.6 nCPM)
- ENSG00000268133: (cell type enhanced, 2.0 nCPM)
- TADA2A: (cell type enhanced, 34.7 nCPM)
- SIDT1: (cell type enhanced, 132.5 nCPM)
- CHRNA7: (cell type enhanced, 19.5 nCPM)
- ENTREP3: (cell type enhanced, 16.7 nCPM)
- SRXN1: (cell type enhanced, 5.0 nCPM)
- KLHL32: (cell type enhanced, 172.5 nCPM)
- KLHL34: (cell type enhanced, 10.7 nCPM)
- PPFIA4: (cell type enhanced, 91.2 nCPM)
- CHRNB3: (cell type enhanced, 7.7 nCPM)
- UBE2V1: (cell type enhanced, 62.7 nCPM)
- GLCE: (cell type enhanced, 200.0 nCPM)
- SYT1: (cell type enhanced, 3470.7 nCPM)
- GPLD1: (cell type enhanced, 71.1 nCPM)
- PNPLA5: (cell type enhanced, 1.5 nCPM)
- CCDC3 (coiled-coil domain containing 3): (cell type enhanced, 109.0 nCPM)
- UNC5C: (cell type enhanced, 430.2 nCPM)
- GRM4: (cell type enhanced, 163.6 nCPM)
- STRC: (cell type enhanced, 7.2 nCPM)
- LONRF1: (cell type enhanced, 59.6 nCPM)
- NALF1: (cell type enhanced, 3413.0 nCPM)
- RGS7BP: (cell type enhanced, 125.0 nCPM)
- CAMKV: (cell type enhanced, 45.8 nCPM)
- MBOAT7 (membrane bound acylglycerophosphatidylinositol O-acyltransferase MBOAT7): (cell type enhanced, 31.9 nCPM)
- CDK5R2: (cell type enhanced, 22.4 nCPM)
- TPPP: (cell type enhanced, 41.8 nCPM)
- RALYL: (cell type enhanced, 2787.3 nCPM)
- KCNH5: (cell type enhanced, 89.8 nCPM)
- FBXO41: (cell type enhanced, 36.0 nCPM)
- BCAP29: (cell type enhanced, 84.4 nCPM)
- HS6ST3: (cell type enhanced, 1266.9 nCPM)
- PCDHB14: (group enriched, 11.5 nCPM)
- FRMPD4: (cell type enhanced, 702.3 nCPM)
- LRRTM1: (cell type enhanced, 10.0 nCPM)
- AMPH: (cell type enhanced, 262.9 nCPM)
- SCART1 (scavenger receptor family member expressed on T cells 1): (cell type enhanced, 34.9 nCPM)
- HTR1E: (cell type enhanced, 89.0 nCPM)
- ZNF773: (cell type enhanced, 8.1 nCPM)
- SYT12: (cell type enhanced, 49.3 nCPM)
- ZNF559: (group enriched, 44.9 nCPM)
- CLEC20A: (cell type enhanced, 15.8 nCPM)
- KCNQ5: (cell type enhanced, 956.2 nCPM)
- PLPP4: (cell type enhanced, 60.1 nCPM)
- GRIN2A: (cell type enhanced, 785.7 nCPM)
- ELOVL4: (cell type enhanced, 63.3 nCPM)
- CCR6: (cell type enhanced, 2.1 nCPM)
- ZGPAT: (cell type enhanced, 9.1 nCPM)
- PODNL1: (cell type enhanced, 2.3 nCPM)
- AARSD1: (group enriched, 26.6 nCPM)
- HAPLN4: (group enriched, 11.8 nCPM)
- IDS: (cell type enhanced, 222.7 nCPM)
- AKAP6: (cell type enhanced, 609.9 nCPM)
- FOCAD: (cell type enhanced, 495.2 nCPM)
- SUSD4: (cell type enhanced, 179.1 nCPM)
- B3GALNT2: (cell type enhanced, 54.0 nCPM)
- BDKRB2: (cell type enhanced, 4.4 nCPM)
- SLC1A6: (cell type enhanced, 18.2 nCPM)
- KCNA4: (cell type enhanced, 14.3 nCPM)
- GPR158: (cell type enhanced, 423.7 nCPM)
- LRRC55: (cell type enhanced, 2.4 nCPM)
- DDX24 (DEAD-box helicase 24): (cell type enhanced, 159.5 nCPM)
- ATP6V0E2: (cell type enhanced, 120.0 nCPM)
- C2: (cell type enhanced, 9.4 nCPM)
- CASKIN1: (cell type enhanced, 34.1 nCPM)
- DLG2 (discs large MAGUK scaffold protein 2): (cell type enhanced, 3711.7 nCPM)
- C14orf132: (cell type enhanced, 59.0 nCPM)
- SORCS3: (cell type enhanced, 191.1 nCPM)
- CDH11: (cell type enhanced, 165.7 nCPM)
- ZMAT4: (cell type enhanced, 151.0 nCPM)
- RFPL2: (cell type enhanced, 12.1 nCPM)
- ATP1A3: (group enriched, 115.6 nCPM)
- LRP11: (cell type enhanced, 35.2 nCPM)
- UBE2W: (cell type enhanced, 129.1 nCPM)
- HHLA1: (cell type enhanced, 1.1 nCPM)
- PCDHGA6: (cell type enhanced, 3.9 nCPM)
- KCNH7: (cell type enhanced, 529.4 nCPM)
- PKIA (cAMP-dependent protein kinase inhibitor alpha): (cell type enhanced, 144.1 nCPM)
- ELAVL2: (cell type enhanced, 128.9 nCPM)
- FBXO17: (cell type enhanced, 24.1 nCPM)
- NELL1: (cell type enhanced, 276.9 nCPM)
- TIGD5: (cell type enhanced, 3.2 nCPM)
- FOXG1 (forkhead box G1): (cell type enhanced, 24.4 nCPM)
- MLLT6: (cell type enhanced, 33.5 nCPM)
- MLLT11: (cell type enhanced, 58.3 nCPM)
- CHRD: (cell type enhanced, 38.6 nCPM)
- RXFP2: (cell type enhanced, 2.1 nCPM)
- NAPEPLD: (cell type enhanced, 84.2 nCPM)
- FAM131C (family with sequence similarity 131 member C): (cell type enhanced, 13.7 nCPM)
- NPSR1: (cell type enhanced, 13.7 nCPM)
- ATF7: (cell type enhanced, 83.7 nCPM)
- TNFRSF25: (cell type enhanced, 59.1 nCPM)
- JPH4: (cell type enhanced, 130.6 nCPM)
- TRIM39: (group enriched, 5.3 nCPM)
- APBA1: (cell type enhanced, 280.8 nCPM)
- SAMD3: (cell type enhanced, 139.7 nCPM)
- NPY1R: (cell type enhanced, 54.8 nCPM)
- CACNA1C: (cell type enhanced, 661.1 nCPM)
- MAPK11: (cell type enhanced, 15.9 nCPM)
- TMED7 (transmembrane p24 trafficking protein 7): (group enriched, 22.5 nCPM)
- GPS2: (cell type enhanced, 40.4 nCPM)
- LRFN1: (cell type enhanced, 9.7 nCPM)
- ZNF713: (cell type enhanced, 23.0 nCPM)
- CACNA1E: (cell type enhanced, 434.0 nCPM)
- DSCAM: (cell type enhanced, 941.8 nCPM)
- NDRG4: (cell type enhanced, 141.6 nCPM)
- REEP2: (cell type enhanced, 76.1 nCPM)
- HDAC8: (cell type enhanced, 219.3 nCPM)
- FNDC1: (cell type enhanced, 19.6 nCPM)
- PGBD5: (cell type enhanced, 172.2 nCPM)
- CALB2: (cell type enhanced, 45.0 nCPM)
- NAP1L3: (cell type enhanced, 46.5 nCPM)
- CACNA2D3: (cell type enhanced, 514.4 nCPM)
- PTPRD: (cell type enhanced, 3295.3 nCPM)
- ZNF501: (cell type enhanced, 3.2 nCPM)
- CELF5: (cell type enhanced, 147.9 nCPM)
- QRICH1: (cell type enhanced, 62.6 nCPM)
- TUBB: (cell type enhanced, 61.7 nCPM)
- SORCS1 (sortilin related VPS10 domain containing receptor 1): (cell type enhanced, 180.2 nCPM)
- GABRG2: (cell type enhanced, 215.9 nCPM)
- TFAP2D: (group enriched, 7.6 nCPM)
- UNC119: (cell type enhanced, 10.2 nCPM)
- SHC3: (cell type enhanced, 112.7 nCPM)
- EGLN1: (cell type enhanced, 64.5 nCPM)
- ASPNAT: (cell type enhanced, 37.3 nCPM)
- NLGN4X (neuroligin 4 X-linked): (cell type enhanced, 259.3 nCPM)
- RAB43: (cell type enhanced, 10.5 nCPM)
- C6orf47: (cell type enhanced, 3.6 nCPM)
- IQSEC2: (cell type enhanced, 83.8 nCPM)
- CTTN: (cell type enhanced, 96.3 nCPM)
- GRIA2 (glutamate ionotropic receptor AMPA type subunit 2): (cell type enhanced, 980.2 nCPM)
- CRYM: (cell type enhanced, 88.0 nCPM)
- EGFL8: (cell type enhanced, 5.6 nCPM)
- SYT4: (cell type enhanced, 121.9 nCPM)
- ABCC12: (cell type enhanced, 3.6 nCPM)
- GDPD1: (cell type enhanced, 78.6 nCPM)
- POU6F2: (cell type enhanced, 105.9 nCPM)
- MTCL3: (group enriched, 58.4 nCPM)
- TMEFF2: (cell type enhanced, 418.7 nCPM)
- ZNF85: (cell type enhanced, 8.9 nCPM)
- EEF1G: (cell type enhanced, 35.1 nCPM)
- RTN4R: (cell type enhanced, 26.2 nCPM)
- H2BC26: (group enriched, 3.3 nCPM)
- RBFOX2: (cell type enhanced, 476.0 nCPM)
- NEUROD6: (cell type enriched, 23.0 nCPM)
- EPOP: (cell type enhanced, 1.9 nCPM)
- AC011043.1: (cell type enhanced, 7.3 nCPM)
- CDC25B: (cell type enhanced, 60.6 nCPM)
- BARHL1: (group enriched, 7.0 nCPM)
- SATL1: (cell type enhanced, 13.9 nCPM)
- ADGRB1 (adhesion G protein-coupled receptor B1): (cell type enhanced, 42.2 nCPM)
- BSN: (cell type enhanced, 100.7 nCPM)
- SPICE1: (cell type enhanced, 28.8 nCPM)
- SLC12A5: (cell type enhanced, 89.5 nCPM)
- GALNT13: (cell type enhanced, 779.9 nCPM)
- EIF4E3: (cell type enhanced, 15.2 nCPM)
- ARHGAP44: (cell type enhanced, 322.9 nCPM)
- EPHA7 (EPH receptor A7): (cell type enhanced, 274.0 nCPM)
- PRKCG: (cell type enhanced, 46.3 nCPM)
- DISP2 (dispatched RND transporter family member 2): (cell type enhanced, 45.7 nCPM)
- NAP1L5 (nucleosome assembly protein 1 like 5): (cell type enhanced, 31.7 nCPM)
- SLC7A4: (cell type enhanced, 2.7 nCPM)
- FAM171B: (cell type enhanced, 150.4 nCPM)
- TAFA5: (cell type enhanced, 160.8 nCPM)
- DNAJC25: (cell type enhanced, 24.3 nCPM)
- HTR4: (cell type enhanced, 91.2 nCPM)
- HSPB2: (cell type enhanced, 4.7 nCPM)
- BBS5: (cell type enhanced, 41.2 nCPM)
- ESYT3: (cell type enhanced, 20.6 nCPM)
- ICA1L: (cell type enhanced, 268.8 nCPM)
- NWD2: (cell type enhanced, 92.4 nCPM)
- LDB2: (cell type enhanced, 583.0 nCPM)
- B3GALT2: (cell type enhanced, 14.7 nCPM)
- DLGAP1: (cell type enhanced, 2524.2 nCPM)
- LRRC4B: (cell type enhanced, 63.0 nCPM)
- DLEU7: (cell type enhanced, 41.0 nCPM)
- EIF3C: (cell type enhanced, 30.4 nCPM)
- ENSG00000268533: (cell type enhanced, 22.0 nCPM)
- PVALEF: (cell type enhanced, 7.8 nCPM)
- CAMK2N2: (cell type enhanced, 49.6 nCPM)
- C2CD4C: (cell type enhanced, 5.2 nCPM)
- SLC5A8: (cell type enhanced, 17.0 nCPM)
- PPM1B: (cell type enhanced, 119.2 nCPM)
- GPR26: (cell type enhanced, 6.7 nCPM)
- TMEM266: (cell type enhanced, 125.2 nCPM)
- SMIM45: (cell type enhanced, 8.1 nCPM)
- COL24A1: (cell type enhanced, 159.3 nCPM)
- NEFM: (cell type enhanced, 49.8 nCPM)
- TRPC4: (cell type enhanced, 80.8 nCPM)
- RAB3A: (cell type enhanced, 50.9 nCPM)
- ZIC4: (cell type enhanced, 43.8 nCPM)
- TCEAL6: (cell type enhanced, 21.9 nCPM)
- ATP6V0C: (cell type enhanced, 200.0 nCPM)
- NUP160: (cell type enhanced, 55.6 nCPM)
- VPS33A: (group enriched, 20.5 nCPM)
- TESPA1: (cell type enhanced, 36.6 nCPM)
- PLCL2: (cell type enhanced, 255.0 nCPM)
- PTPRK: (cell type enhanced, 404.3 nCPM)
- MED20 (mediator complex subunit 20): (cell type enhanced, 3.8 nCPM)
- ANK2: (cell type enhanced, 1399.6 nCPM)
- TLCD4 (TLC domain containing 4): (cell type enhanced, 36.4 nCPM)
- OTOGL: (cell type enhanced, 30.9 nCPM)
- MGAT3 (beta-1,4-mannosyl-glycoprotein 4-beta-N-acetylglucosaminyltransferase): (cell type enhanced, 40.4 nCPM)
- CARMIL3: (group enriched, 12.1 nCPM)
- PTGES3L: (cell type enhanced, 3.3 nCPM)
- RXRB: (cell type enhanced, 17.7 nCPM)
- RIMS1: (cell type enhanced, 1470.4 nCPM)
- GABRA1: (group enriched, 184.1 nCPM)
- GABRD: (cell type enhanced, 76.4 nCPM)
- PYDC1: (cell type enhanced, 3.9 nCPM)
- TMEM169: (cell type enhanced, 17.3 nCPM)
- EPHA4: (cell type enhanced, 269.7 nCPM)
- ANKRD36: (cell type enhanced, 354.7 nCPM)
- IFITM10: (cell type enhanced, 9.9 nCPM)
- TCEAL7: (cell type enhanced, 35.9 nCPM)
- OTUD1: (cell type enhanced, 6.4 nCPM)
- FAM131B: (cell type enhanced, 18.0 nCPM)
- GRID1: (cell type enhanced, 241.9 nCPM)
- NRXN3: (cell type enhanced, 3164.4 nCPM)
- CABP7: (cell type enhanced, 5.0 nCPM)
- LHFPL6: (cell type enhanced, 545.2 nCPM)
- ACTL6B: (group enriched, 39.0 nCPM)
- CDH2: (cell type enhanced, 291.5 nCPM)
- KCND2: (cell type enhanced, 2155.6 nCPM)
- KCNK1: (cell type enhanced, 285.7 nCPM)
- PCSK2: (cell type enhanced, 314.9 nCPM)
- CCDC92: (cell type enhanced, 131.6 nCPM)
- SPNS1: (cell type enhanced, 14.8 nCPM)
- MROH6: (cell type enhanced, 2.2 nCPM)
- KCNK4: (cell type enhanced, 11.2 nCPM)
- TRPC5: (cell type enhanced, 65.4 nCPM)
- ZNF852: (cell type enhanced, 12.8 nCPM)
- TTBK1 (tau tubulin kinase 1): (cell type enhanced, 20.2 nCPM)
- ZNF10 (zinc finger protein 10): (cell type enhanced, 69.8 nCPM)
- EXOSC4: (cell type enhanced, 5.7 nCPM)
- ZFR2 (zinc finger RNA binding protein 2): (cell type enhanced, 56.4 nCPM)
- TUNAR: (cell type enhanced, 10.3 nCPM)
- GP6: (cell type enhanced, 8.7 nCPM)
- PLCXD3: (cell type enhanced, 161.7 nCPM)
- CSMD3: (group enriched, 1241.8 nCPM)
- OPRM1: (cell type enhanced, 92.8 nCPM)
- SCN4B: (cell type enhanced, 17.5 nCPM)
- ATP6V1G2: (cell type enhanced, 77.6 nCPM)
- IFT80: (cell type enhanced, 60.6 nCPM)
- VIP: (cell type enhanced, 3.5 nCPM)
- RAB15: (cell type enhanced, 48.7 nCPM)
- TLX3: (group enriched, 4.5 nCPM)
- FXYD7 (FXYD domain containing ion transport regulator 7): (cell type enhanced, 41.1 nCPM)
- TMEFF1: (cell type enhanced, 71.0 nCPM)
- ANK1: (cell type enhanced, 123.9 nCPM)
- FAM24B: (cell type enhanced, 8.7 nCPM)
- NRXN1: (cell type enhanced, 4367.9 nCPM)
- MINAR1: (cell type enhanced, 15.5 nCPM)
- ZNF223: (group enriched, 10.1 nCPM)
- NGEF: (cell type enhanced, 50.9 nCPM)
- BACC1: (cell type enhanced, 10.4 nCPM)
- ZNF177: (cell type enhanced, 12.0 nCPM)
- ENTREP2: (cell type enhanced, 192.5 nCPM)
- RNF43: (cell type enhanced, 20.4 nCPM)
- AMT: (cell type enhanced, 11.6 nCPM)
- HRH3 (histamine receptor H3): (cell type enhanced, 11.1 nCPM)
- LGI3: (cell type enhanced, 14.0 nCPM)
- STMN3: (cell type enhanced, 91.4 nCPM)
- ADD2: (cell type enhanced, 162.0 nCPM)
- PFDN5 (prefoldin subunit 5): (cell type enhanced, 50.9 nCPM)
- SCLY: (group enriched, 35.3 nCPM)
- PDE1B (phosphodiesterase 1B): (cell type enhanced, 18.4 nCPM)
- CDH9: (group enriched, 278.0 nCPM)
- OR2M2 (olfactory receptor family 2 subfamily M member 2): (cell type enhanced, 1.3 nCPM)
- DNAJA3: (cell type enhanced, 26.5 nCPM)
- WDR83OS: (cell type enhanced, 5.6 nCPM)
- CPLX1: (cell type enhanced, 64.3 nCPM)
- PNMA6F: (cell type enhanced, 3.2 nCPM)
- PCDHGC3: (cell type enhanced, 62.2 nCPM)
